# Ovarian_Cheng06_5genes_DDPresistantdown

Organism: Homo sapiens
Source: GeneSigDB
Tissue: Ovarian
Study organism: Human
Platform: Custom cDNA Array
Source paper: PMID 16404635, Table31

Table 3  Genes whose expression is downregulated in at least four of six DDP-resistant cell pairs

Genes (4):
DPH1, IFITM1, MRC2, RIMS1
